Organism: Mus musculus
Source: miEAA, GO Annotations indirect mature

microRNAs (74):
mmu-miR-1194, mmu-miR-124-3p, mmu-miR-129-1-3p, mmu-miR-129-2-3p, mmu-miR-129-5p, mmu-miR-133a-3p, mmu-miR-136-5p, mmu-miR-141-3p, mmu-miR-15a-5p, mmu-miR-181a-5p, mmu-miR-181b-5p, mmu-miR-181c-5p, mmu-miR-181d-5p, mmu-miR-1968-5p, mmu-miR-1971, mmu-miR-1981-5p, mmu-miR-1a-3p, mmu-miR-200a-3p, mmu-miR-200b-3p, mmu-miR-200c-3p, mmu-miR-208a-5p, mmu-miR-223-3p, mmu-miR-23a-3p, mmu-miR-23b-3p, mmu-miR-24-3p,
mmu-miR-26a-5p, mmu-miR-297a-5p, mmu-miR-301b-3p, mmu-miR-3087-3p, mmu-miR-30e-5p, mmu-miR-3110-5p, mmu-miR-329-3p, mmu-miR-330-5p, mmu-miR-340-5p, mmu-miR-342-3p, mmu-miR-344b-3p, mmu-miR-3470a, mmu-miR-3470b, mmu-miR-3473d, mmu-miR-34b-5p, mmu-miR-362-3p, mmu-miR-377-3p, mmu-miR-425-5p, mmu-miR-429-3p, mmu-miR-432, mmu-miR-452-5p, mmu-miR-463-5p, mmu-miR-466a-3p, mmu-miR-466d-3p, mmu-miR-466f-3p,
mmu-miR-466f-5p, mmu-miR-466i-3p, mmu-miR-466m-3p, mmu-miR-466n-3p, mmu-miR-466o-3p, mmu-miR-466q, mmu-miR-467f, mmu-miR-484, mmu-miR-494-3p, mmu-miR-5098, mmu-miR-5125, mmu-miR-539-5p, mmu-miR-541-5p, mmu-miR-668-3p, mmu-miR-669c-3p, mmu-miR-669e-3p, mmu-miR-674-5p, mmu-miR-679-5p, mmu-miR-686, mmu-miR-693-3p, mmu-miR-706, mmu-miR-7a-5p, mmu-miR-7b-5p, mmu-miR-9-5p

microRNA set: nuclear migration (GO:0007097)
